Organism: Homo sapiens
Source: Gene Ontology annotations
Aspect: biological process
Further genes annotated only to more specific terms: 710
Evidence codes: IEA electronic annotation; IMP mutant phenotype

Genes annotated directly (4):
- TRAF6 (TNF receptor associated factor 6): involved in, IEA
- RASD1 (ras related dexamethasone induced 1): involved in, IEA
- NFKB2 (nuclear factor kappa B subunit 2): involved in, IEA
- PDPK1 (3-phosphoinositide dependent protein kinase 1): involved in, IMP (has input PLCG1) PMID:22454520

GO term: intracellular signaling cassette
An intracellular signaling module that is part of larger signaling pathways that can be initiated either intracellularly or by cell surface receptors. Intracellular signaling cassettes are discrete signaling units that are often shared by multiple signaling pathways.
Identifier: GO:0141124
Synonyms: intracellular signaling cascade; intracellular signaling module
Parent terms: is a intracellular signal transduction
Child terms with annotated genes: MAPK cascade (163); canonical NF-kappaB signal transduction (45); small GTPase-mediated signal transduction (246); calcium-mediated signaling (157); nitric oxide-cGMP-mediated signaling (13); non-canonical NF-kappaB signal transduction (34); phosphatidylinositol 3-kinase/protein kinase B signal transduction (47); SMAD protein signal transduction (21); integrated stress response signaling (38); cAMP/PKA signal transduction (16); phospholipase C/protein kinase C signal transduction (4)
